Taste receptor (TASR)
Therapeutic Target Database, successful target

Gene: TAS1R1; TAS1R2; TAS1R3
Synonyms: TR; Sweet taste receptor; G-protein coupled receptor
Function: Putative taste receptor. TAS1R1/TAS1R3 responds to the umami taste stimulus (the taste of monosodium glutamate). TAS1R2/TAS1R3 recognizes diverse natural and synthetic sweeteners. TAS1R3 is essential for the recognition and response to the disaccharide trehalose (By similarity). Sequence differences within and between species can significantly influence the selectivity and specificity of taste responses.

Drugs by highest clinical status
Approved: Cynarin (modulator)
